Organism: Homo sapiens
Source: ChEA3 tissue library, prostate
Content: genes co-expressed with the factor in samples of this tissue

Co-expressed genes (300):
BAHD1 ARMC5 BET1L NEURL4 E2F4 PPP1R9B SPNS1 PLA2G15 EDC4 SLX1B CARHSP1 ALKBH6 NAA60 HLA-J BCR SH3BP1 SLC45A4 ZBTB45 KRT18P4 PPP2R2D HLA-H RAB1B HCG4P7 WDR81 PNPLA2
BAG3 KDM8 NOL12 AP000304.12 ZBED1 RP11-106M3.2 VPS11 SULT1A2 SMIM10L2B GAPDHS CICP4 ABHD16A RP11-756A22.7 ACTG1P10 ZNF205 ST6GALNAC6 TINCR BANP AC010642.2 SIX5 GRAMD1A SULT1A3 ARHGDIA RP11-104G3.2 ORAI3
C20orf204 RP11-123K3.4 NRN1L BRD3OS CSPG4P11 ZBTB45P1 RAB43 TCP10L CHMP6 TMEM102 TIRAP ALPP RNF186 AP000347.4 CTD-2666L21.2 DFFBP1 RP11-727A23.1 RP11-384K6.6 AC005779.2 RP11-508N22.9 TBC1D26 EOLA2 AC093724.2 RP11-307N16.6 MMP25
ZNRF1 SAA2-SAA4 RP11-551L14.8 AP002884.2 MAP1S ZC3H10 AP003419.11 EOLA1 RAB40AL RP11-96C23.11 SPTLC1P1 XX-FW81066F1.2 RP11-100G15.12 GCSHP3 ZBTB32 ENPP7P3 LA16C-306E5.2 RP4-614O4.11 FAM238A AL078584.1 RPS6KB2 FAM86KP BCRP7 RPL13P6 OR52V1P
RNF166 DASS-23B5.1 ENDOU ANTXRLP1 DRICH1 ZP3RP LGALS17A NPIPA8 CSH2 AC073135.8 CICP6 FAM86FP RP11-458D21.5 RP11-343C2.7 RAB40C PKD1L3 PGA5 ESRRAP2 BPIFB9P TSSK2 RP11-697N18.3 MAPKBP1 KRT8P47 PCBP2 RP11-404P21.9
ZNF705A RP11-98L5.5 SYNJ2BP-COX16 ALPI MRPL35P3 SULT1A4 RP11-212P7.1 GLUD1P6 GOLGA8M RP11-403P17.5 RP13-33H18.1 RP11-844P9.2 BMS1P3 LDC1P RP11-64D22.5 AC025263.3 PPP1R2P1 RP11-15B24.3 WFIKKN2 KRT18P12 KCNE5 BMS1P21 RP11-433C9.3 SIGLEC22P CTD-2666L21.1
REG3A DNASE1L2 GOLGA2P2Y CHST4 RP11-77K12.5 RP11-369J21.13 SIGLEC6 RP11-1221G12.2 CCDC33 DEFB109B IGKJ1 DEFB131A CSH1 E4F1 CLDN34 RP11-145E5.5 RP11-392E22.5 RP11-343C2.9 PYY2 MIPEPP3 RP11-192I24.1 RP11-81A22.5 RP5-937E21.8 AC055876.1 CTD-2649C14.1
RP11-586K12.13 RP11-382B18.5 PFN1P3 FAM91A3P RP5-1173I20.1 TRIOBP RP11-885B4.2 GS1-600G8.4 RP1-172N19.1 NPRL3 RP11-506K19.1 CSPG4P5 CTD-2547E10.6 PARP4P3 RP11-340E6.1 IDSP1 RP11-303G3.6 UBE2Q2P6 IL21 RP11-536C10.12 TEPSIN RP11-795F19.5 UBE2Q2P16 FAM86HP ENPP7P1
IGKJ2 RP11-402G3.5 AC004381.8 CH17-478G19.2 HSFY2 RP13-210D15.4 GBGT1 TSSK1B SVIL2P ANKFN1 RP11-605P22.1 AC093063.2 ADGRG3 SPDYE18 RP13-228J13.10 EEF1DP2 OR8T1P AC023908.1 FAM90A2P RP11-536C10.20 CYP2G1P CAPN3 FDPSP7 KRTAP5-2 RP11-215A19.2
RP11-73B2.6 AC090774.2 RP11-231C14.6 OR52H2P RP11-1281K21.2 OR5E1P RPL23AP51 CTD-2313N18.7 RBMY2BP LA16C-60G3.6 AGAP13P RP11-214K3.25 CHERP RP11-69H7.2 SMURF2P1 AC007228.8 ZNF705EP RP11-403I13.4 RP11-342A23.1 DEFB109D RP4-809F18.1 SMIM2 OR6E1P RHOXF1P1 GS1-259H13.13
ARSLP1 RP11-727A23.8 ACKR5 RP1-37E16.12 RP11-1223D19.2 HMGN2P27 TCAF2P1 AGAP5 UBE2Q2P11 TUBBP5 CYP4F29P CTD-2285G11.1 KRT8P50 AGAP9 RP11-182J1.14 RPL13P12 RP11-23J9.6 UPF1 RP11-157L3.6 OR7E101P DIPK1B FAM187B2P RP11-100G15.10 NME2P1 RP11-474N8.9
RP11-346J10.2 RP11-481L19.3 RP11-407P15.1 ANTXRL RP3-370M22.8 TMEM247 AC244489.1 MALRD1 IMPA1P1 PDPK1 CTB-161M19.2 CLCP1 PTMAP3 LGALS9 CSPG4P13 RPL23AP2 RP11-402G3.3 ZNF174 PCBP2P1 OR7E12P RP11-193F5.4 TRGV1 DMBT1 DEXI AP005242.1

Transcription factor: ZNF341 (zinc finger protein 341)
